GO term: negative regulation of endoplasmic reticulum unfolded protein response
Species: Homo sapiens
Database: Gene Ontology annotations
Description: Any process that stops, prevents or reduces the frequency, rate or extent of endoplasmic reticulum unfolded protein response.
Identifier: GO:1900102
Synonyms: down regulation of endoplasmic reticulum unfolded protein response; down regulation of ER unfolded protein response; down regulation of erUPR; down-regulation of endoplasmic reticulum unfolded protein response; down-regulation of ER unfolded protein response; down-regulation of erUPR
Parent terms: is a regulation of endoplasmic reticulum unfolded protein response; is a negative regulation of intracellular signal transduction; is a negative regulation of response to endoplasmic reticulum stress
Regulates: negatively regulates endoplasmic reticulum unfolded protein response
Child terms with annotated genes: negative regulation of ATF6-mediated unfolded protein response (2); negative regulation of IRE1-mediated unfolded protein response (6); negative regulation of PERK-mediated unfolded protein response (12)
Aspect: biological process
Evidence codes: IDA direct assay; TAS traceable author statement

Genes annotated directly (4):
- CREBRF (CREB3 regulatory factor): involved in, IDA PMID:18391022
- MIR199A1 (microRNA 199a-1): acts upstream of, IDA (occurs in monocyte) PMID:24299514
- RACK1 (receptor for activated C kinase 1): involved in, TAS PMID:22013210
- XBP1 (X-box binding protein 1): involved in, IDA PMID:25239945

Further genes annotated to more specific terms (18):
ABCA7, AKT1, AKT2, AKT3, ATAD3A, ATF6B, BFAR, DDRGK1, DNAJB9, HSPA5, NCK1, NCK2, PPP1R15A, PPP1R15B, PTPN1, TMBIM6, UFL1, WFS1
